GMEB2 (Homo sapiens): relations recorded in curated interaction databases

GMEB2 interacts with APEX1 (BioGRID) [PMID 34079125]; ATXN1 (IntAct/BioGRID/HPRD) [PMID 16713569, 32296183]; ATXN1L (BioGRID) [PMID 16713569]; CBFA2T3 (IntAct/BioGRID) [PMID 21988832]; CD44 (IntAct/BioGRID) [PMID 28514442, 33961781]; CDC7 (IntAct/BioGRID) [PMID 32296183]; CEP19 (IntAct/BioGRID) [PMID 32296183]; CREBBP (BioGRID/HPRD) [PMID 10894151]; CUL3 (BioGRID) [PMID 35563538]; ELF2 (IntAct/BioGRID) [PMID 35140242]; ELK3 (IntAct/BioGRID) [PMID 35140242]; EWSR1 (BioGRID) [PMID 24999758]; FEV (IntAct/BioGRID) [PMID 35140242]; FHL2 (IntAct/BioGRID) [PMID 32296183]; GMEB1 (IntAct/BioGRID/HPRD) [PMID 10523663, 10894151, 28514442, 33961781]; IL7R (BioGRID) [PMID 33961781]; KLF12 (IntAct/BioGRID) [PMID 35140242]; KLF15 (IntAct/BioGRID) [PMID 35016035, 35140242]; KLF16 (IntAct/BioGRID) [PMID 35140242]; KLF3 (IntAct/BioGRID) [PMID 35140242]; KLF8 (IntAct/BioGRID) [PMID 35140242]; LMO2 (IntAct/BioGRID) [PMID 32296183]; LMO3 (IntAct/BioGRID) [PMID 32296183]; MAP1LC3C (IntAct/BioGRID) [PMID 32296183]; MOB1A (IntAct/BioGRID) [PMID 32296183].
GMEB2 interacts with MOV10 (BioGRID) [PMID 22658674]; MXRA8 (IntAct/BioGRID) [PMID 32296183]; NR2C2 (BioGRID) [PMID 30463901]; NXF1 (BioGRID) [PMID 22658674]; PIN1 (IntAct/BioGRID) [PMID 32296183]; PML (BioGRID) [PMID 34795231]; POGZ (IntAct/BioGRID) [PMID 32296183]; POU6F2 (IntAct/BioGRID) [PMID 32296183]; SDC1 (IntAct/BioGRID) [PMID 28514442, 33961781]; SDC2 (IntAct/BioGRID) [PMID 28514442, 33961781]; SDC4 (BioGRID) [PMID 33961781]; SHMT2 (BioGRID) [PMID 22658674]; SNRNP40 (BioGRID) [PMID 37689310]; SRF (IntAct) [PMID 35016035]; TERF2IP (BioGRID) [PMID 34079125]; TIPARP (BioGRID) [PMID 35439318]; TLE3 (BioGRID) [PMID 37689310]; TRAF3 (IntAct/BioGRID) [PMID 32296183]; TTF2 (IntAct/BioGRID) [PMID 32296183]; UBE2I (BioGRID/HPRD) [PMID 11812797]; ZBTB2 (BioGRID) [PMID 33301849]; ZMYND19 (IntAct/BioGRID) [PMID 32296183].